GPRC5C (Homo sapiens): relations recorded in MSigDB transcription factor motif sets

GPRC5C has its expression controlled by CREB1; FOXA1; FOXF2; FOXI1; FOXO1; FOXO4; LEF1; MAX; MAZ; MYC; PRRX2; RUNX2; STAT5A; TEAD1; TFAP2C; TFCP2; VSX1; ZBTB14; ZEB1; ZIC3.